neuron development (GO:0048666)
Caenorhabditis elegans, WormEnrichr library Coexpression Predicted GO Biological Process 2018

Set type: genes predicted for the term from their co-expression with genes already linked to it

Genes (200):
unc-10 col-121 gap-2 tol-1 ceh-6 hda-4 dop-5 mapk-15 jmjd-3.1 lin-59 dgk-1 che-2 ebax-1 dlg-1 dpy-17 ceh-24 marc-5 sup-37 rgs-1 unc-14 syd-2 twf-2 zoo-1 snf-1 grdn-1
C24A8.6 ptl-1 kal-1 ida-1 M03C11.1 magi-1 sup-26 B0198.3 fmi-1 che-12 slt-1 rbf-1 rrc-1 unc-5 hif-1 zfp-1 unc-73 rab-28 che-3 unc-70 mec-8 tbc-16 unc-18 olrn-1 cmk-1
tln-1 chd-3 lin-17 cdh-4 sup-12 egl-30 cfi-1 rpm-1 gpa-7 cbp-1 gbb-1 dpy-23 hlb-1 sor-1 dys-1 daf-3 apa-2 Y67D8C.9 ttx-1 col-76 unc-36 unc-44 vab-3 ajm-1 pag-3
egl-2 qui-1 pha-4 zag-1 gpb-1 cdka-1 cls-3 acy-1 ced-11 syg-2 frm-3 egl-46 dma-1 plx-2 sdn-1 eya-1 dep-1 F14B4.1 unc-104 aat-3 lgc-39 aex-3 let-526 ccb-1 unc-33
madd-4 mig-15 atgp-1 unc-2 tpa-1 nsy-1 sax-3 dyn-1 syd-1 lrch-1 myrf-2 cfz-2 hbl-1 osm-12 unc-79 lad-2 lim-4 osm-5 gei-4 mab-20 unc-80 trk-1 rhgf-2 jnk-1 unc-51
unc-7 F10E7.9 coh-1 kpc-1 dyf-1 cgef-1 sol-1 dgn-1 F47G4.4 unc-103 mig-10 madd-2 sad-1 glc-3 unc-30 atf-2 slo-1 ceh-20 lrk-1 alg-1 rimb-1 efn-2 efn-4 spc-1 unc-3
unc-86 tbx-2 aptf-1 bug-1 ldb-1 ftt-2 sta-1 cpd-2 unc-115 crb-1 nab-1 ceh-17 hlh-30 ddr-1 cpna-5 elks-1 cam-1 unc-9 acy-2 exc-7 ten-1 ptrn-1 hst-3.2 dpy-22 unc-53
daf-19 dop-6 shn-1 toca-1 cwn-1 lgl-1 jac-1 ptp-3 cnt-2 zfh-2 C56G2.4 ceh-31 cha-1 trp-2 stn-1 unc-6 clec-78 cdh-3 unc-41 ast-1 mks-3 sma-9 R09E10.5 syg-1 klc-2
